Organism: Homo sapiens
Source: Harmonizome dataset CCLE Cell Line Gene Expression Profiles
Set type: cell line
Association: gene-cell line associations by differential expression of gene across cell lines
Measurement: gene expression by microarray

High expression (174):
PCDHA3, LOC93622, PCGF3, COX7B2, ATP8B3, TCAM1P, HCG4, ADGRA3, FMR1NB, MAEL, BLOC1S4, CCDC171, CDCA4, H2BC1, TIGD1, SLC39A4, HTR2C, ATP5ME, DHRS2, DHX15, ZNF891, MAD2L1, MGME1, LOC100631378, AGBL3,
SSX5, ARHGEF19, PACRGL, ACP6, MAGEA8, PWAR5, PSMD5, PCDHB8, PCED1B, IFFO2, DVL1, DNAAF3, LOC100506272, UBE2K, TMEM156, CRIP2, CC2D2A, LOC100499194, DCAF4L1, DMP1, LOC100129917, CFAP45, EMC8, NICOL1, UQCC2,
RNF212, AADAT, GBA3, DNLZ, EID1, DNM3, LOC100506473, REM2, CRABP2, RAD23B, PUSL1, BASP1-AS1, IFITM10, WFDC10B, HCRTR2, MORC2-AS1, CYSRT1, SAP25, CAB39, RNF17, ZNF677, INF2, FUNDC1, FER1L4, SRD5A1,
MRFAP1, ZNF114, IL12B, LOC100130264, TRAM1L1, TIGD7, NUP85, CNTNAP4, LINC00471, NT5DC4, LYPLA2, MRFAP1L1, WDR45B, DSCR8, CCNB3, ODF2L, LOC728485, SNHG14, C19orf18, FBXL13, PCDHB15, LOC100506691, BIRC5, CDA, ING2,
TMSB4Y, PRPF4, ZIK1, SLC16A3, TACC3, DPYS, SHB, ZNF418, INHBB, FCF1, CYLC2, EIF4E2, ZNF75A, LY6K, SKA2, PRMT6, SYNGR3, KASH5, CEP85, DPM3, NME7, NRP2, SPATA1, ANP32D, ZNF850,
LOC100507516, MIR9-1HG, GAR1, PCDHB17P, GINS1, PAICS, SYCE1, ZNF876P, PCDHB6, PROM2, G2E3, FKBP3, TRIM47, ZFP2, LOC100506476, PET117, LOC728819, MROH1, COPS2, PCDHA9, NXT1, ASZ1, B3GNT7, LOC100379224, ZNF474,
IQCF4P, LOC100505912, C20orf96, KIAA0586, IGHV3-72, ZNF326, OR51B4, AACSP1, CASP6, LINC00488, SPDYA, CCDC57, PCDHGA11, RP1, MTA1, RLN1, NKD2, RASGEF1C, FAM218A, KCNV1, RIDA, PER3, EDNRA, PCBD2

Low expression (186):
NIT2, TXNL1, HS3ST3B1, PRR9, STK4, ADAMTS16, STX2, ECH1, TMEM120B, SEC23IP, KCNJ4, ZNF641, MARCHF2, TRAF6, LOC100505635, TPH1, GCDH, TPST2, MAS1L, LOC401134, DNAJB9, UQCRC2, LOC100506016, MYOM1, ZMAT3,
LOC727944, GPR143, CPEB4, BLMH, TTTY11, COPB1, APLNR, RWDD2A, LOC100422737, NKAIN2, BORCS7, METTL9, OTUD1, CDR1, TEX36, FBH1, KCNA1, UBQLN3, FCHSD2, DYRK4, PLPP7, CDON, SERPINA12, ZNF490, APBA3,
SYT13, ARV1, NIPA1, ATG13, NSMCE3, RETNLB, C12orf75, NLGN4X, SLC35E1, CA7, USP31, STX11, PODXL, PNRC1, PCGF5, RMC1, ZNF831, CHL1, INPP5K, TAC3, TEDDM1, SPPL2B, HTN1, SERAC1, MS4A5,
EFL1, FGF16, RBPMS2, ACADSB, FHIP2A, PSMA2, MC2R, PAQR9, DRC7, LOC100505811, XPNPEP1, MTG1, NALF2, TAAR1, NUCB2, CSGALNACT2, BMAL2, IFNGR2, OSTM1, OAF, PRDM10-DT, CALCOCO2, ARID3A, STAG3L4, ADGRD1,
TBC1D2B, ZNF275, RIMOC1, AGPAT3, MIA3, PPY2P, CNMD, EXOC8, INTS15, BORCS5, HCN1, SLC16A1, IFT172, NUDT19, VMO1, BET1L, APOBEC3A, A4GNT, KIF12, SLC39A13, GPR137B, NLRC3, PJA1, AZU1, STX1B,
RYR3, SUCNR1, CYP4A11, VPS8, SYT6, SUPV3L1, WDR81, CREBL2, ZSWIM8, ZNF208, PIGH, CRHBP, IRS4, SHOC2, HOXA-AS2, PIAS2, SNX11, NRBF2, ARHGEF11, RMND5B, BTRC, DVL3, KIAA1549L, COPG1, SLC7A8,
TSPAN11, WDR26, ZNF446, HAGH, TLR3, TNF, ARK2C, LHFPL3, RAG2, SH3GL3, PNISR, RASA2, EPS15L1, FEM1A, LHX4, PEX16, PIGQ, NCK2, LOC100506834, VPS37A, ANKHD1, CALCOCO1, STAT5B, ATXN2, TFF3,
LOC100507501, RABEP1, SLC30A4, TTLL10, OMP, CCDC110, C21orf91-OT1, ITIH5, NIPA2, NFYB, ZFYVE1

Set: NCIH358
